# negative regulation of mesenchymal cell proliferation

Organism: Macaca mulatta
Source: Gene Ontology annotations
Aspect: biological process
Evidence codes: IEA electronic annotation

Any process that decreases the frequency, rate or extent of mesenchymal cell proliferation. A mesenchymal cell is a cell that normally gives rise to other cells that are organized as three-dimensional masses, rather than sheets.

Genes annotated directly (1):
- WNT5A (Wnt family member 5A): involved in, IEA

Further genes annotated to more specific terms (2):
- BMP4 (bone morphogenetic protein 4)
- NFIB (nuclear factor I B)

Identifier: GO:0072201
Parent terms: is a negative regulation of cell population proliferation; is a regulation of mesenchymal cell proliferation
Regulates: negatively regulates mesenchymal cell proliferation
Child terms with annotated genes: negative regulation of mesenchymal cell proliferation involved in ureter development (1); negative regulation of mesenchymal cell proliferation involved in lung development (1)
